Skin Neoplasms
Homo sapiens, Harmonizome dataset HuGE Navigator Gene-Phenotype Associations

Set type: phenotype
Association: gene-phenotype associations by automated GWAS curation
Measurement: genetic association by text-mining

Genes (294):
ABCB1, ACE, ACO1, AKT1, ANKK1, AP3B1, APC, APEX1, ARAF, ARHGEF10L, AS3MT, ASIP, ATRN, AURKA, BAP1, BAX, BCCIP, BCL2, BMP4, BRAF, BRCA1, BRCA2, CASP10, CASP8, CAT,
CCND1, CCR5, CD28, CDK4, CDK6, CDKN1A, CDKN1B, CDKN2A, CDKN2B, CDKN2B-AS1, CHEK2, CLPTM1, CLPTM1L, COL18A1, CTLA4, CTNNB1, CXCL8, CYLD, CYP1A1, CYP2D6, CYP3A4, CYP3A5, DDB1, DDIT3, DRD2,
DUSP14, EDN1, EDNRB, EGF, EGFR, ERBB2, ERBB4, ERCC1, ERCC2, ERCC3, ERCC4, ERCC5, ERCC6, ESR1, EXOC2, FAS, FASLG, FBRSL1, FBXW7, FCGR2A, FCGR3A, FGFR2, FGFR3, FGFR4, FLG,
FLT1, FOXE1, GABPA, GC, GDNF, GLI1, GNA11, GNAQ, GNAS, GNG2, GPR143, GPX1, GSTA4, GSTM1, GSTM3, GSTO2, GSTP1, GSTT1, HAL, HDAC9, HERC2, HFE, HLA-A, HLA-B, HLA-C,
HLA-DQA1, HLA-DQB1, HLA-DRA, HLA-DRB1, HMOX1, HPS1, HRAS, HRH2, HTR2A, ICAM1, ICOS, IDH1, IDH2, IFNA1, IFNA10, IFNA14, IFNA16, IFNA17, IFNA2, IFNA21, IFNA5, IFNA6, IFNA8, IFNB1, IFNE,
IFNG, IFNK, IFNW1, IGF1R, IGF2, IHH, IL10, IL12A, IL12B, IL1A, IL1B, IL1RN, IL2, IL4, IL4R, IL6, IL6R, IRF4, ITGA10, ITGA11, ITGA2, ITGA3, ITGA4, ITGA6, ITGA7,
ITGA9, ITGAE, ITGAL, ITGAM, ITGAX, ITGB4, ITGB5, KEAP1, KIR2DL1, KIR2DL2, KIR2DL3, KIR3DL1, KIT, KITLG, KLC1, KLF14, KLHL9, KRAS, KRT5, LIG3, LIG4, LTA, MAFF, MAP2K2, MBS1,
MC1R, MDM2, MDM4, MET, MGMT, MGRN1, MIR146A, MIR34A, MITF, MLANA, MLH1, MMP1, MMP2, MMP3, MMP8, MMP9, MSH2, MSH6, MTAP, MTHFR, MUTYH, MYC, MYCL, MYD88, MYH7B,
MYO5A, MYO7A, NAT2, NBN, NFKB1, NFKBIA, NID1, NLRP1, NLRP3, NOD2, NOS1, NOS2, NR3C1, NRAS, OCA2, OGG1, PADI4, PADI6, PARP1, PAX3, PDGFD, PHB1, PIGU, PIK3CA, PLA2G6,
PLAA, PMS2, POLH, POLR1G, POMC, POT1, PPARG, PPP1R13B, PTCH1, PTCH2, PTEN, PTGS2, PTK2B, RAF1, RASA1, RCC2, RECQL4, RET, RFC1, RGS22, RHOU, RMI1, RNASEL, RNH1, RTEL1,
SEM1, SHH, SLC24A4, SLC24A5, SLC45A2, SLCO1B3, SMO, SOD2, SOX10, STX17, SUFU, TDG, TERF1, TERF2, TERF2IP, TERT, TET2, TGFB1, TGM3, TINF2, TLR3, TLR4, TLR7, TLR8, TNF,
TNFRSF1B, TNKS2, TP53, TP53BP1, TUSC1, TYR, TYRP1, UBAC2, VASH2, VDR, VEGFA, VHL, VPS13B, XPA, XPC, XRCC1, XRCC2, XRCC3, ZFYVE21
